Transcription factor: Ncor1 (nuclear receptor co-repressor 1) (part 3 of 4)
Species: Mus musculus
Database: TFLink, small- and large-scale evidence

Targets, continued:
Mgat5, Mgat5b, Mgll, Mgme1, Mgmt, Mgp, Mgrn1, Mgst1, Mgst2, Mgst3, Mia2, Mia3, Mib1, Mib2, Mical1, Mical2, Micall1, Micall2, Micos10, Micos13, Micu1, Micu2, Micu3, Mid1, Mid1ip1,
Mideas, Midn, Mief1, Mief2, Mien1, Mier1, Mier2, Mier3, Mif, Mif4gd, Miga1, Miga2, Miip, Mill1, Milr1, Mims1, Mims2, Mindy1, Mindy2, Mindy3, Mindy4, Mink1, Minpp1, Mios, Mipep,
Mipol1, Mis12, Mis18a, Mis18bp1, Misfa, Misp, Misp3, Mitd1, Mitf, Mix23, Mixl1, Mki67, Mkks, Mkln1, Mknk1, Mknk2, Mkrn1, Mkrn2, Mkrn3, Mks1, Mkx, Mlec, Mlf1, Mlf2, Mlh1,
Mlip, Mlkl, Mllt1, Mllt10, Mllt11, Mllt3, Mllt6, Mlph, Mlst8, Mlx, Mlxip, Mlxipl, Mlycd, Mmaa, Mmab, Mmachc, Mmadhc, Mmd, Mmd2, Mme, Mmgt2, Mmp11, Mmp12, Mmp13, Mmp14,
Mmp15, Mmp17, Mmp19, Mmp2, Mmp21, Mmp23, Mmp24, Mmp27, Mmp28, Mmp8, Mms19, Mms22l, Mmut, Mn1, Mnat1, Mnd1, Mndal, Mnmip1, Mns1, Mnt, Moap1, Mob1a, Mob1b, Mob2, Mob3a,
Mob3b, Mob3c, Mob4, Mocos, Mocs1, Mocs2, Mocs3, Mogat1, Mogat2, Mogs, Mok, Mon1a, Mon1b, Mon2, Morc2a, Morc3, Morc4, Morf4l1, Morf4l2, Morn1, Morn2, Morn5, Mosmo, Mospd2, Mospd3,
Mov10, Moxd1, Mpc1, Mpc2, Mpdu1, Mpdz, Mpeg1, Mpg, Mphosph10, Mphosph6, Mphosph8, Mphosph9, Mpi, Mplkip, Mpnd, Mpp1, Mpp2, Mpp3, Mpp4, Mpp7, Mppe1, Mprip, Mpst, Mpv17, Mpv17l,
Mpv17l2, Mpz, Mpzl1, Mpzl2, Mpzl3, Mr1, Mrap, Mras, Mrc1, Mrc2, Mre11a, Mreg, Mrfap1, Mrgbp, Mrgpre, Mrgprf, Mri1, Mrln, Mrm1, Mrm2, Mrm3, Mrnip, Mro, Mroh1, Mroh2a,
Mroh5, Mroh7, Mroh8, Mrpl1, Mrpl10, Mrpl11, Mrpl12, Mrpl13, Mrpl14, Mrpl15, Mrpl16, Mrpl17, Mrpl18, Mrpl19, Mrpl2, Mrpl20, Mrpl21, Mrpl22, Mrpl23, Mrpl24, Mrpl27, Mrpl28, Mrpl3, Mrpl30, Mrpl32,
Mrpl33, Mrpl34, Mrpl35, Mrpl37, Mrpl38, Mrpl39, Mrpl4, Mrpl40, Mrpl41, Mrpl43, Mrpl44, Mrpl45, Mrpl46, Mrpl47, Mrpl48, Mrpl49, Mrpl50, Mrpl51, Mrpl52, Mrpl53, Mrpl54, Mrpl55, Mrpl57, Mrpl58, Mrpl9,
Mrps10, Mrps11, Mrps12, Mrps14, Mrps15, Mrps16, Mrps17, Mrps18a, Mrps18b, Mrps18c, Mrps2, Mrps21, Mrps22, Mrps23, Mrps25, Mrps26, Mrps27, Mrps28, Mrps30, Mrps31, Mrps33, Mrps34, Mrps35, Mrps5, Mrps6,
Mrps7, Mrrf, Mrs2, Mrtfa, Mrtfb, Mrto4, Ms4a10, Ms4a19, Ms4a20, Ms4a4a, Ms4a4c, Ms4a4d, Ms4a6b, Ms4a6c, Ms4a6d, Ms4a7, Msantd2, Msc, Msh2, Msh3, Msh4, Msh5, Msh6, Msi1, Msi2,
Msl1, Msl2, Msl3, Msl3l2, Msmo1, Msmp, Msn, Msr1, Msrb1, Msrb2, Msrb3, Mst1, Mst1r, Mstn, Msto1, Msx1, Mt-Cyb, Mt1, Mt2, Mt4, Mta2, Mta3, Mtap, Mtarc1, Mtarc2,
Mtbp, Mtch1, Mtch2, Mtcl1, Mtcl2, Mtco1, Mtco2, Mtcp1, Mtdh, Mterf2, Mterf3, Mterf4, Mtf1, Mtf2, Mtfmt, Mtfp1, Mtfr1, Mtfr1l, Mtfr2, Mtg1, Mtg2, Mthfd1, Mthfd1l, Mthfd2, Mthfd2l,
Mthfr, Mthfs, Mthfsd, Mtif2, Mtif3, Mtln, Mtm1, Mtmr1, Mtmr10, Mtmr11, Mtmr12, Mtmr14, Mtmr2, Mtmr3, Mtmr4, Mtmr6, Mtmr7, Mtmr9, Mtnap1, Mtnd1, Mtnd2, Mtnd3, Mtnd4, Mtnd4l, Mtnd5,
Mtnd6, Mtnr1a, Mtor, Mtpap, Mtpn, Mtr, Mtres1, Mtrex, Mtrf1, Mtrf1l, Mtrr, Mtss1, Mtss2, Mttp, Mturn, Mtus1, Mtus2, Mtx1, Mtx2, Mtx3, Muc1, Mug1, Mul1, Mup1, Mup10,
Mup11, Mup13, Mup14, Mup17, Mup18, Mup2, Mup20, Mup21, Mup3, Mup6, Mup7, Mup8, Mus81, Musk, Mustn1, Mutyh, Mvb12a, Mvb12b, Mvd, Mvk, Mvp, Mx1, Mx2, Mxd1, Mxd3,
Mxd4, Mxi1, Mxra8, Myadm, Myadml2, Mybbp1a, Mybl2, Mybpc2, Mybphl, Myc, Mycbp, Mycbp2, Mycbpap, Mycl, Mycn, Myct1, Myd88, Mydgf, Myef2, Myg1, Myh10, Myh11, Myh13, Myh14, Myh7b,
Myh9, Myl10, Myl12a, Myl12b, Myl2, Myl4, Myl6, Myl6b, Mylip, Mylk, Mylk3, Mymk, Mynn, Myo10, Myo15a, Myo15b, Myo18a, Myo18b, Myo19, Myo1b, Myo1c, Myo1d, Myo1e, Myo1f, Myo1g,
Myo1h, Myo5a, Myo5b, Myo6, Myo7a, Myo9a, Myo9b, Myorg, Myoz3, Mypop, Myrf, Myrip, Mysm1, Myt1, Myzap, Mzf1, Mzt1, Mzt2, N4bp1, N4bp2, N4bp2l1, N4bp2l2, N4bp3, Naa12, Naa15,
Naa16, Naa20, Naa25, Naa30, Naa35, Naa38, Naa40, Naa50, Naa60, Naa80, Naaa, Nab1, Nab2, Nabp1, Nabp2, Naca, Nacc1, Nacc2, Nadk, Nadk2, Nadsyn1, Nae1, Naf1, Naga, Nagk,
Naglu, Nagpa, Nags, Naip2, Nalf1, Nampt, Nanos1, Nanp, Nans, Nap1l1, Nap1l3, Nap1l4, Napa, Napepld, Napg, Naprt, Narf, Nars1, Nars2, Nasp, Nat1, Nat10, Nat2, Nat8, Nat8f1,
Nat8f2, Nat8f3, Nat8f4, Nat8f5, Nat8l, Nat9, Natd1, Nav1, Nav2, Nav3, Naxd, Naxe, Nbas, Nbea, Nbeal1, Nbeal2, Nbl1, Nbn, Nbr1, Ncald, Ncam1, Ncam2, Ncapd2, Ncapg, Ncapg2,
Ncaph, Ncaph2, Ncbp1, Ncbp2, Ncbp2as2, Ncbp3, Ncdn, Nceh1, Ncf1, Ncf2, Ncf4, Nck1, Nck2, Nckap1, Nckap1l, Nckap5, Nckap5l, Nckipsd, Ncln, Ncoa1, Ncoa2, Ncoa4, Ncoa5, Ncoa6, Ncoa7,
Ncor2, Ncs1, Ncstn, Ndc1, Ndc80, Nde1, Ndel1, Ndfip1, Ndfip2, Ndnf, Ndor1, Ndrg1, Ndrg2, Ndrg3, Ndrg4, Ndufa1, Ndufa10, Ndufa11, Ndufa12, Ndufa13, Ndufa2, Ndufa3, Ndufa5, Ndufa6, Ndufa7,
Ndufa9, Ndufab1, Ndufaf1, Ndufaf2, Ndufaf3, Ndufaf4, Ndufaf5, Ndufaf6, Ndufaf7, Ndufaf8, Ndufb10, Ndufb11, Ndufb2, Ndufb3, Ndufb4, Ndufb5, Ndufb6, Ndufb7, Ndufb8, Ndufb9, Ndufc1, Ndufc2, Ndufs1, Ndufs2, Ndufs3,
Ndufs4, Ndufs5, Ndufs6, Ndufs7, Ndufs8, Ndufv1, Ndufv2, Ndufv3, Neb, Nebl, Necab1, Necab2, Necab3, Necap1, Necap2, Nectin1, Nectin2, Nectin3, Nedd1, Nedd4, Nedd4l, Nedd8, Nedd9, Nefh, Nefl,
Nefm, Negr1, Neil1, Neil2, Neil3, Nek1, Nek11, Nek2, Nek3, Nek4, Nek6, Nek7, Nek8, Nek9, Nelfa, Nelfb, Nelfe, Nell1, Nell2, Nemf, Nemp1, Nemp2, Nenf, Nes, Net1,
Neu1, Neu2, Neu3, Neurl1a, Neurl1b, Neurl2, Neurl3, Neurl4, Neurod2, Nexn, Nf1, Nf2, Nfam1, Nfasc, Nfat5, Nfatc2, Nfatc2ip, Nfatc3, Nfe2l1, Nfe2l2, Nfe2l3, Nfia, Nfib, Nfic, Nfil3,
Nfix, Nfkb1, Nfkb2, Nfkbia, Nfkbib, Nfkbid, Nfkbie, Nfkbil1, Nfkbiz, Nfrkb, Nfs1, Nfu1, Nfx1, Nfxl1, Nfya, Nfyb, Nfyc, Ngdn, Ngef, Ngly1, Ngrn, Nherf1, Nherf2, Nhlrc2, Nhlrc3,
Nhp2, Nhs, Nhsl1, Nhsl2, Niban2, Niban3, Nicn1, Nicol1, Nid1, Nid2, Nif3l1, Nifk, Nin, Ninj1, Ninl, Nip7, Nipa2, Nipal2, Nipal3, Nipbl, Nipsnap1, Nipsnap2, Nipsnap3b, Nisch, Nit1,
Nit2, Nkain1, Nkain4, Nkap, Nkapd1, Nkapl, Nkd1, Nkiras1, Nkiras2, Nkrf, Nktr, Nkx1-1, Nkx2-1, Nkx2-2, Nkx2-6, Nle1, Nlgn2, Nlk, Nln, Nlrc3, Nlrc4, Nlrp12, Nlrp1a, Nlrp1b, Nlrp3,
Nlrx1, Nmbr, Nmd3, Nme1, Nme2, Nme3, Nme4, Nme5, Nme6, Nme7, Nme8, Nmi, Nmnat1, Nmnat2, Nmnat3, Nmral1, Nmrk1, Nmt1, Nmt2, Nnat, Nnmt, Nnt, Noa1, Noazfp, Nob1,
Nobox, Noc2l, Noc3l, Noc4l, Noct, Nod1, Nod2, Nog, Nol10, Nol11, Nol12, Nol4, Nol4l, Nol6, Nol7, Nol8, Nol9, Nolc1, Nom1, Nomo1, Nono, Nop10, Nop14, Nop16, Nop2,
Nop53, Nop56, Nop58, Nop9, Nopchap1, Nos1ap, Nos2, Nos3, Nosip, Nostrin, Notch1, Notch3, Notch4, Notum, Nova1, Nova2, Nox4, Noxa1, Noxo1, Npas1, Npas2, Npas4, Npat, Npb, Npc1,
Npc2, Npcd, Npdc1, Npepl1, Npepps, Npffr1, Nphp1, Nphp3, Nphp4, Nploc4, Npm1, Npm3, Npnt, Nppc, Npr1, Npr2, Npr3, Nprl2, Nprl3, Npsr1, Nptn, Nptx1, Nptx2, Nptxr, Npy,
Npy1r, Npy5r, Nqo1, Nqo2, Nr0b2, Nr1d1, Nr1d2, Nr1h2, Nr1h3, Nr1h4, Nr1h5, Nr1i2, Nr1i3, Nr2c1, Nr2c2, Nr2f1, Nr2f2, Nr2f6, Nr3c2, Nr4a1, Nr4a2, Nr4a3, Nr5a1, Nr5a2, Nr6a1,
Nradd, Nras, Nrbf2, Nrbp1, Nrdc, Nrde2, Nrep, Nrf1, Nrg2, Nrg4, Nrgn, Nrip1, Nrip3, Nrm, Nrn1, Nrp1, Nrp2, Nrros, Nrsn1, Nrtn, Nrxn1, Nrxn2, Nrxn3, Nsa2, Nsd2,
Nsd3, Nsdhl, Nsf, Nsfl1c, Nsg1, Nsg2, Nsl1, Nsmaf, Nsmce1, Nsmce2, Nsmce3, Nsmce4a, Nsmf, Nsrp1, Nsun2, Nsun3, Nsun4, Nsun5, Nsun6, Nsun7, Nt5c, Nt5c2, Nt5c3, Nt5c3b, Nt5dc1,
Nt5dc3, Nt5e, Nt5el, Nt5m, Ntan1, Ntaq1, Ntf5, Nthl1, Ntmt1, Ntn1, Ntn3, Ntn4, Ntng2, Ntpcr, Ntrk1, Nuak1, Nuak2, Nub1, Nubp1, Nubp2, Nubpl, Nucb1, Nucks1, Nucleolin, Nudc,
Nudcd1, Nudcd2, Nudt1, Nudt12, Nudt13, Nudt14, Nudt16, Nudt16l1, Nudt18, Nudt19, Nudt2, Nudt21, Nudt22, Nudt3, Nudt4, Nudt5, Nudt6, Nudt8, Nudt9, Nuf2, Nufip1, Nufip2, Nuggc, Numa1, Numb,
Numbl, Nup107, Nup133, Nup153, Nup155, Nup188, Nup205, Nup210, Nup214, Nup35, Nup37, Nup42, Nup43, Nup50, Nup54, Nup58, Nup62cl, Nup85, Nup88, Nup93, Nupr1, Nupr2, Nus1, Nusap1, Nutf2,
Nvl, Nwd1, Nwd2, Nxf1, Nxn, Nxpe2, Nxpe3, Nxpe5, Nxph3, Nxt1, Nxt2, Nyap1, Nyap2, Nynrin, Oacyl, Oaf, Oard1, Oas1b, Oas1c, Oas3, Oasl1, Oasl2, Oat, Oaz1, Oaz2,
Obi1, Obsl1, Oc90, Ocel1, Ociad1, Ociad2, Ocln, Ocrl, Ocstamp, Odad1, Odad3, Odad4, Odc1, Odf2, Odf2l, Odr4, Ofd1, Oga, Ogdh, Ogdhl, Ogfod1, Ogfod2, Ogfod3, Ogfr, Ogfrl1,
Ogg1, Ogn, Ogt, Oip5, Oit3, Ola1, Olfm1, Olfm3, Olfml1, Olfml2a, Olfml2b, Olfml3, Olig1, Olr1, Oma1, Omd, Omp, Onecut1, Onecut3, Opa1, Opa3, Oplah, Opn1sw, Oprd1, Optc,
Optn, Or10aa1, Or10ak13, Or10al6, Or10c1, Or10d4, Or11m3, Or14j1, Or1e34, Or1i2, Or1o4, Or1x6, Or2b28, Or2bd2, Or2g25, Or2r3, Or2v2, Or2w6, Or4a67, Or4c52, Or4d10, Or4d11, Or4f14b, Or4f61, Or4k40,
Or4k47, Or4n5, Or51k2, Or51m1, Or51r1, Or52n20, Or5ak20, Or5ak24, Or5ak4, Or5b105, Or6c76, Or7e168, Or7e175, Or8b43, Or8b52, Or8b53, Or8b54, Or8h8, Or8k38, Or8u8, Or8u9, Or9g19, Or9g20, Or9i14, Or9i1b,
Or9m1b, Orai1, Orai2, Orai3, Orc1, Orc2, Orc3, Orc4, Orc5, Orc6, Orm1, Orm2, Ormdl1, Ormdl2, Ormdl3, Os9, Osbp, Osbp2, Osbpl10, Osbpl11, Osbpl1a, Osbpl2, Osbpl3, Osbpl5, Osbpl6,
Osbpl7, Osbpl8, Osbpl9, Oser1, Osgep, Osgepl1, Osgin1, Osgin2, Osm, Osmr, Osr2, Ost4, Ostc, Ostf1, Ostm1, Otc, Otof, Otogl, Otub1, Otub2, Otud1, Otud3, Otud4, Otud5, Otud6b,
Otud7b, Otulin, Otulinl, Otx1, Ovca2, Ovgp1, Ovol1, Ovol3, Oxa1l, Oxct1, Oxld1, Oxnad1, Oxr1, Oxsm, Oxsr1, Oxtr, P2rx1, P2rx2, P2rx3, P2rx4, P2rx5, P2rx6, P2rx7, P2ry1, P2ry10b,
P2ry12, P2ry14, P2ry2, P2ry4, P2ry6, P3h1, P3h2, P3h3, P4ha1, P4ha2, P4ha3, P4hb, P4htm, Pa2g4, Pabir1, Pabpc1, Pabpc4, Pabpc6, Pabpn1, Pacc1, Pacrg, Pacrgl, Pacs1, Pacs2, Pacsin1,
Pacsin2, Pacsin3, Padi3, Paf1, Pafah1b1, Pafah1b2, Pafah1b3, Pafah2, Pag1, Pagr1a, Pagr1b, Pah, Paics, Paip1, Paip2, Paip2b, Pak1ip1, Pak2, Pak3, Pak4, Pak6, Pakap, Palb2, Pald1, Palld,
Palm, Palm3, Palmd, Pals1, Pals2, Pam, Pam16, Pan2, Pan3, Pank1, Pank2, Pank3, Pank4, Panx1, Paox, Papln, Papola, Papolg, Pappa2, Papss1, Papss2, Paqr3, Paqr4, Paqr5, Paqr7,
Paqr8, Paqr9, Pard3, Pard3b, Pard6a, Pard6b, Parg, Park7, Parl, Parm1, Parn, Parp10, Parp11, Parp12, Parp14, Parp16, Parp2, Parp3, Parp4, Parp6, Parp8, Parp9, Parpbp, Pars2, Parva,
Parvb, Parvg, Pask, Pate1, Pate2, Patj, Patl1, Patz1, Pawr, Pax2, Pax3, Pax4, Pax6, Pax7, Pax8, Paxbp1, Paxip1, Paxx, Pbdc1, Pbk, Pbld1, Pbld2, Pbrm1, Pbx1, Pbx2,
Pbx3, Pbx4, Pcbd1, Pcbd2, Pcbp1, Pcbp2, Pcbp3, Pcbp4, Pcca, Pccb, Pcdh1, Pcdh12, Pcdh17, Pcdh18, Pcdh19, Pcdh7, Pcdh9, Pcdhga12, Pcdhgc3, Pced1a, Pced1b, Pcf11, Pcgf1, Pcgf2, Pcgf3,
Pcgf5, Pcgf6, Pcid2, Pcif1, Pck1, Pck2, Pclo, Pcm1, Pcmt1, Pcmtd1, Pcmtd2, Pcna, Pcnp, Pcnt, Pcnx1, Pcnx3, Pcnx4, Pcolce, Pcolce2, Pcsk2, Pcsk4, Pcsk5, Pcsk6, Pcsk7, Pcsk9,
Pctp, Pcx, Pcyox1, Pcyox1l, Pcyt1a, Pcyt1b, Pcyt2, Pdap1, Pdcd1, Pdcd10, Pdcd11, Pdcd2, Pdcd2l, Pdcd4, Pdcd5, Pdcd6, Pdcd6ip, Pdcd7, Pdcl, Pdcl3, Pde10a, Pde11a, Pde12, Pde1a, Pde1b,
Pde3a, Pde3b, Pde4a, Pde4b, Pde4c, Pde4d, Pde4dip, Pde5a, Pde6d, Pde6h, Pde7a, Pde7b, Pde8a, Pde8b, Pde9a, Pdf, Pdgfa, Pdgfb, Pdgfc, Pdgfd, Pdgfra, Pdgfrb, Pdha1, Pdhb, Pdhx,
Pdia3, Pdia4, Pdia5, Pdia6, Pdik1l, Pdk1, Pdk2, Pdk3, Pdk4, Pdlim1, Pdlim2, Pdlim5, Pdlim7, Pdp1, Pdp2, Pdpk1, Pdpr, Pdrg1, Pds5a, Pds5b, Pdss1, Pdss2, Pdxdc1, Pdxk, Pdxp,
Pdzd11, Pdzd2, Pdzd4, Pdzd7, Pdzd8, Pdzd9, Pdzk1, Pdzk1ip1, Pdzrn3, Pea15a, Peak1, Pear1, Pebp1, Pecam1, Pecr, Peds1, Pef1, Peg12, Peli1, Peli2, Peli3, Pelo, Pelp1, Pemt, Penk,
Pepd, Per1, Per2, Per3, Perp, Pes1, Pet100, Pet117, Pex1, Pex10, Pex11a, Pex11b, Pex11g, Pex12, Pex13, Pex14, Pex16, Pex19, Pex26, Pex3, Pex5, Pex6, Pex7, Pf4, Pfas,
Pfdn2, Pfdn4, Pfdn5, Pfdn6, Pfkfb1, Pfkfb2, Pfkfb3, Pfkfb4, Pfkl, Pfkm, Pfkp, Pfn1, Pfn2, Pfn4, Pgam1, Pgam5, Pgap1, Pgap2, Pgap3, Pgap4, Pgap6, Pgbd1, Pgbd5, Pgd, Pgghg,
Pggt1b, Pgk1, Pgls, Pglyrp2, Pgm1, Pgm2, Pgm2l1, Pgm3, Pgm5, Pgp, Pgpep1, Pgpep1l, Pgrmc1, Pgrmc2, Pgs1, Phactr2, Phactr4, Phax, Phb1, Phb2, Phc2, Phc3, Pheta1, Pheta2, Phf1,
Phf11, Phf11a, Phf11b, Phf12, Phf13, Phf14, Phf19, Phf20, Phf20l1, Phf21a, Phf21b, Phf23, Phf24, Phf3, Phf5a, Phf6, Phf7, Phf8, Phgr1, Phip, Phka1, Phka2, Phkb, Phkg1, Phkg2,
Phlda1, Phlda2, Phlda3, Phldb1, Phldb2, Phldb3, Phlpp1, Phlpp2, Phospho1, Phospho2, Phpt1, Phrf1, Phtf1, Phtf2, Phxr4, Phyh, Phyhd1, Phyhipl, Phykpl, Pi16, Pi4k2a, Pi4k2b, Pi4ka, Pi4kb, Pianp,
Pias1, Pias2, Pias3, Pias4, Pibf1, Picalm, Pick1, Pid1, Pidd1, Pierce2, Piezo1, Piezo2, Piga, Pigb, Pigc, Pigf, Pigg, Pigk, Pigl, Pigm, Pign, Pigo, Pigp, Pigq, Pigr,
Pigs, Pigt, Pigu, Pigv, Pigw, Pigx, Pigyl, Pigz, Pih1d1, Pih1d2, Pik3ap1, Pik3c2a, Pik3c2b, Pik3c2g, Pik3c3, Pik3ca, Pik3cb, Pik3cd, Pik3cg, Pik3ip1, Pik3r1, Pik3r2, Pik3r3, Pik3r4, Pik3r5,
Pik3r6, Pikfyve, Pilra, Pilrb1, Pilrb2, Pim2, Pim3, Pin1, Pin4, Pink1, Pinlyp, Pinx1, Pip4k2a, Pip4k2b, Pip4k2c, Pip4p1, Pip4p2, Pip5k1a, Pip5k1b, Pip5k1c, Pip5kl1, Pipox, Pir, Pisd, Pithd1,
Pitpna, Pitpnb, Pitpnc1, Pitpnm1, Pitpnm2, Pitpnm3, Pitrm1, Pitx1, Pitx3, Pja1, Pja2, Pjvk, Pkd1, Pkd2, Pkd2l2, Pkdcc, Pkhd1, Pkia, Pkib, Pkig, Pklr, Pkm, Pkmyt1, Pkn1, Pkn2,
Pkn3, Pknox1, Pknox2, Pkp1, Pkp2, Pkp4, Pla1a, Pla2g12a, Pla2g12b, Pla2g15, Pla2g2c, Pla2g2e, Pla2g4a, Pla2g4f, Pla2g6, Pla2g7, Pla2r1, Plaa, Plaat1, Plaat3, Plaat5, Plag1, Plagl2, Plau, Plaur,
Plbd2, Plcb1, Plcb2, Plcb3, Plcb4, Plcd1, Plcd3, Plcg1, Plcg2, Plch2, Plcl1, Plcl2, Plcxd1, Plcxd2, Pld1, Pld2, Pld3, Pld4, Pld6, Plec, Plek, Plek2, Plekha1, Plekha2, Plekha3,
Plekha4, Plekha5, Plekha6, Plekha7, Plekha8, Plekhb1, Plekhb2, Plekhd1, Plekhf1, Plekhf2, Plekhg1, Plekhg2, Plekhg3, Plekhg4, Plekhg5, Plekhg6, Plekhh1, Plekhh2, Plekhh3, Plekhj1, Plekhm1, Plekhm2, Plekhm3, Plekho1, Plekho2,
Plekhs1, Plg, Plgrkt, Plin1, Plin2, Plin3, Plin4, Plin5, Plk1, Plk2, Plk3, Plk4, Plk5, Pllp, Plod1, Plod2, Plod3, Plpbp, Plpp1, Plpp2, Plpp3, Plpp5, Plpp6, Plpp7, Plppr2,
Plppr3, Plrg1, Pls1, Pls3, Plscr1, Plscr1l1, Plscr2, Plscr3, Plscr4, Pltp, Plvap, Plxdc1, Plxna1, Plxna2, Plxna3, Plxna4, Plxnb1, Plxnb3, Plxnc1, Plxnd1, Pm20d1, Pm20d2, Pmepa1, Pml, Pmm1,
Pmm2, Pmp22, Pmpca, Pmpcb, Pms1, Pms2, Pmvk, Pnisr, Pnkd, Pnkp, Pnlip, Pnliprp1, Pnma1, Pnma2, Pnma8b, Pnn, Pno1, Pnp, Pnp2, Pnpla2, Pnpla3, Pnpla6, Pnpla7, Pnpla8, Pnpo,
Pnpt1, Pnrc1, Pnrc2, Poc1a, Poc1b, Poc5, Podn, Podnl1, Podxl, Pofut1, Pofut2, Pogk, Poglut2, Poglut3, Pogz, Pola1, Pola2, Polb, Pold1, Pold2, Pold3, Pold4, Poldip2, Poldip3, Pole,
Pole2, Pole3, Pole4, Polg, Polg2, Polh, Poli, Polk, Poll, Polm, Poln, Polq, Polr1a, Polr1b, Polr1c, Polr1d, Polr1e, Polr1f, Polr1g, Polr1h, Polr1has, Polr2a, Polr2b, Polr2c, Polr2d,
Polr2e, Polr2f, Polr2g, Polr2h, Polr2i, Polr2j, Polr2k, Polr2l, Polr2m, Polr3a, Polr3b, Polr3c, Polr3d, Polr3e, Polr3f, Polr3g, Polr3gl, Polr3h, Polr3k, Polrmt, Pom121, Pom121l2, Pomgnt1, Pomgnt2, Pomk,
Pomp, Pomt1, Pomt2, Pon1, Pon2, Pon3, Pop1, Pop4, Pop5, Pop7, Por, Porcn, Pot1a, Pot1b, Pou2af3, Pou2f1, Pou2f2, Pou3f1, Pou3f3, Pou6f1, Pou6f2, Pp2d1, Ppa1, Ppa2, Ppan,
Ppara, Ppard, Ppargc1a, Ppargc1b, Ppat, Ppcdc, Ppcs, Ppdpf, Ppef2, Ppfia1, Ppfia2, Ppfia3, Ppfibp1, Ppfibp2, Pphln1, Ppia, Ppib, Ppic, Ppid, Ppie, Ppif, Ppig, Ppih, Ppil1, Ppil2,
Ppil3, Ppil4, Ppil6, Ppip5k1, Ppip5k2, Ppl, Ppm1a, Ppm1b, Ppm1d, Ppm1e, Ppm1f, Ppm1g, Ppm1h, Ppm1k, Ppm1l, Ppm1m, Ppme1, Ppox, Ppp1ca, Ppp1cb, Ppp1cc, Ppp1r10, Ppp1r11, Ppp1r12a, Ppp1r12b,
Ppp1r12c, Ppp1r13b, Ppp1r13l, Ppp1r14a, Ppp1r14b, Ppp1r15a, Ppp1r15b, Ppp1r16a, Ppp1r16b, Ppp1r17, Ppp1r18, Ppp1r1a, Ppp1r1b, Ppp1r2, Ppp1r21, Ppp1r26, Ppp1r35, Ppp1r37, Ppp1r3b, Ppp1r3c, Ppp1r3d, Ppp1r3e, Ppp1r3f, Ppp1r42, Ppp1r7,
Ppp1r8, Ppp1r9a, Ppp1r9b, Ppp2ca, Ppp2cb, Ppp2r1a, Ppp2r1b, Ppp2r2a, Ppp2r2d, Ppp2r3a, Ppp2r3c, Ppp2r3d, Ppp2r5a, Ppp2r5b, Ppp2r5c, Ppp2r5d, Ppp2r5e, Ppp3ca, Ppp3cb, Ppp3cc, Ppp3r1, Ppp4c, Ppp4r1, Ppp4r2, Ppp4r3a,
Ppp4r3b, Ppp4r4, Ppp5c, Ppp6c, Ppp6r1, Ppp6r3, Pprc1, Ppt1, Ppt2, Pptc7, Ppwd1, Pqbp1, Pradc1, Praf2, Prag1, Pramel12, Pramel7, Prc1, Prcc, Prcd, Prcp, Prdm1, Prdm10, Prdm11, Prdm15,
Prdm2, Prdm4, Prdm5, Prdm6, Prdm8, Prdm9, Prdx1, Prdx2, Prdx3, Prdx4, Prdx5, Prdx6, Preb, Prelid1, Prelid2, Prelid3a, Prelid3b, Prelp, Prep, Prepl, Prex1, Prex2, Prg4, Prickle1, Prickle2,
Prickle3, Prickle4, Prim2, Prima1, Primpol, Prkaa1, Prkaa2, Prkab1, Prkab2, Prkaca, Prkacb, Prkag1, Prkag2, Prkar1a, Prkar1b, Prkar2a, Prkar2b, Prkca, Prkcb, Prkcd, Prkce, Prkch, Prkci, Prkcq, Prkcsh,
Prkcz, Prkd2, Prkd3, Prkdc, Prkg2, Prkn, Prkra, Prkrip1, Prkx, Prl3b1, Prl6a1, Prl8a2, Prlr, Prmt2, Prmt3, Prmt5, Prmt6, Prmt7, Prn, Prnp, Prob1, Proc, Procr, Prodh, Prodh2,
Prok1, Prok2, Prorp, Prorsd1, Pros1, Proser1, Proser2, Proser3, Prox1, Proz, Prpf18, Prpf19, Prpf3, Prpf31, Prpf38a, Prpf38b, Prpf39, Prpf4, Prpf40a, Prpf40b, Prpf4b, Prpf6, Prpf8, Prps1, Prps1l3,
Prpsap1, Prpsap2, Prr11, Prr12, Prr13, Prr14, Prr14l, Prr16, Prr18, Prr3, Prr5, Prr5l, Prr7, Prrc1, Prrc2a, Prrc2b, Prrc2c, Prrg1, Prrg2, Prrg4, Prrt1, Prrt4, Prrx1, Prrx2, Prss12,
Prss16, Prss23, Prss27, Prss36, Prss3b, Prss46, Prss50, Prss8, Prtn3, Prune1, Prune2, Prx, Prxl2a, Prxl2b, Prxl2c, Psap, Psat1, Psd, Psd3, Psd4, Psen1, Psen2, Psg16, Psg22, Psip1,
Pskh1, Psma1, Psma2, Psma3, Psma4, Psma5, Psma6, Psma7, Psmb1, Psmb10, Psmb2, Psmb3, Psmb4, Psmb5, Psmb6, Psmb7, Psmb8, Psmb9, Psmc1, Psmc2, Psmc3, Psmc3ip, Psmc4, Psmc5, Psmc6,
Psmd1, Psmd11, Psmd12, Psmd13, Psmd14, Psmd2, Psmd3, Psmd4, Psmd5, Psmd6, Psmd7, Psmd8, Psmd9, Psme1, Psme2, Psme3, Psme3ip1, Psme4, Psmf1, Psmg1, Psmg2, Psmg3, Psmg4, Pspc1, Psph,
Pstk, Pstpip2, Ptafr, Ptbp1, Ptbp3, Ptcd1, Ptcd2, Ptcd3, Ptch1, Ptch2, Ptdss1, Ptdss2, Pten, Pter, Ptger2, Ptger3, Ptger4, Ptges, Ptges2, Ptges3, Ptges3l, Ptgfr, Ptgfrn, Ptgis, Ptgr2,
Ptgr3, Ptgs1, Ptgs2, Pth1r, Pthlh, Ptk2, Ptk2b, Ptk6, Ptk7, Ptma, Ptms, Ptov1, Ptp4a1, Ptp4a2, Ptp4a3, Ptpa, Ptpdc1, Ptpn1, Ptpn11, Ptpn12, Ptpn13, Ptpn14, Ptpn18, Ptpn2, Ptpn21,
Ptpn22, Ptpn23, Ptpn3, Ptpn4, Ptpn5, Ptpn6, Ptpn7, Ptpn9, Ptpra, Ptprb, Ptprc, Ptprd, Ptpre, Ptprf, Ptprg, Ptprj, Ptprk, Ptprm, Ptprn, Ptprn2, Ptpro, Ptprq, Ptprs, Ptpru, Ptprz1,
Ptrh1, Ptrh2, Ptrhd1, Pts, Pttg1, Pttg1ip, Puf60, Pum1, Pum2, Pum3, Pura, Purb, Purg, Pus1, Pus10, Pus3, Pus7, Pus7l, Pusl1, Pvalb, Pvr, Pwp1, Pwp2, Pwwp2a, Pwwp2b,
Pwwp3a, Pwwp3b, Pxdc1, Pxdn, Pxk, Pxmp2, Pxmp4, Pxn, Pxylp1, Pycr1, Pycr2, Pycr3, Pygb, Pygl, Pygo1, Pygo2, Pym1, Pyroxd1, Pyroxd2, Pyurf, Pzp2, Qars1, Qdpr, Qki, Qng1,
Qpctl, Qprt, Qrich1, Qrsl1, Qser1, Qsox1, Qsox2, Qtgal, Qtman, Qtrt1, Qtrt2, R3hcc1, R3hcc1l, R3hdm1, R3hdm2, R3hdm4, R3hdml, Rab10, Rab11a, Rab11b, Rab11fip1, Rab11fip2, Rab11fip3, Rab11fip4, Rab11fip5,
Rab12, Rab13, Rab14, Rab15, Rab17, Rab18, Rab1a, Rab1b, Rab20, Rab21, Rab22a, Rab23, Rab24, Rab26, Rab27a, Rab28, Rab29, Rab2a, Rab2b, Rab30, Rab31, Rab32, Rab33b, Rab34, Rab35,
Rab36, Rab3a, Rab3d, Rab3gap1, Rab3gap2, Rab3il1, Rab3ip, Rab40b, Rab40c, Rab42, Rab43, Rab4a, Rab4b, Rab5a, Rab5b, Rab5c, Rab5if, Rab6a, Rab6b, Rab7, Rab7b, Rab8a, Rab8b, Rab9, Rabac1,
Rabep1, Rabep2, Rabepk, Rabgap1, Rabgap1l, Rabgef1, Rabggta, Rabggtb, Rabif, Rabl2, Rabl3, Rabl6, Rac1, Rac2, Rac3, Racgap1, Rack1, Rad1, Rad17, Rad18, Rad21, Rad23a, Rad23b, Rad50, Rad51,
Rad51ap1, Rad51ap2, Rad51b, Rad51c, Rad51d, Rad52, Rad54b, Rad54l, Rad54l2, Rad9a, Rad9b, Radil, Rae1, Raet1e, Raf1, Rai1, Rai14, Rala, Ralb, Ralbp1, Ralgapa1, Ralgapa2, Ralgapb, Ralgds, Ralgps1,
Ralgps2, Raly, Ramac, Ramacl, Ramp1, Ramp2, Ran, Ranbp1, Ranbp17, Ranbp2, Ranbp3, Ranbp3l, Ranbp6, Ranbp9, Rangap1, Rangrf, Rap1a, Rap1b, Rap1gap, Rap1gap2, Rap1gds1, Rap2a, Rap2c, Rapgef1, Rapgef2,
Rapgef3, Rapgef4, Rapgef5, Rapgef6, Rapgefl1, Raph1, Rapsn, Rara, Rarb, Rarg, Rarres1, Rarres2, Rars1, Rars2, Rasa1, Rasa2, Rasa3, Rasa4, Rasal1, Rasal2, Rasal3, Rasd1, Rasd2, Rasef, Rasgef1a,
Rasgef1b, Rasgef1c, Rasgrf1, Rasgrf2, Rasgrp2, Rasgrp3, Rasgrp4, Rasip1, Rasl10a, Rasl10b, Rasl11a, Rasl11b, Rasl2-9, Rassf1, Rassf10, Rassf2, Rassf3, Rassf4, Rassf5, Rassf6, Rassf7, Rassf8, Raver1, Rb1, Rb1cc1,
Rbak, Rbbp4, Rbbp5, Rbbp6, Rbbp7, Rbbp8, Rbbp9, Rbck1, Rbfa, Rbfox2, Rbfox3, Rbis, Rbks, Rbl1, Rbl2, Rbm10, Rbm11, Rbm12, Rbm12b1, Rbm12b2, Rbm14, Rbm15, Rbm15b, Rbm17, Rbm18,
Rbm19, Rbm20, Rbm22, Rbm24, Rbm25, Rbm26, Rbm27, Rbm28, Rbm3, Rbm33, Rbm34, Rbm38, Rbm39, Rbm4, Rbm41, Rbm42, Rbm43, Rbm45, Rbm46, Rbm47, Rbm48, Rbm4b, Rbm5, Rbm6, Rbm7,
Rbm8a, Rbms1, Rbms2, Rbmx, Rbmx2, Rbmxl1, Rbp1, Rbp2, Rbp4, Rbp7, Rbpj, Rbpjl, Rbpms, Rbpms2, Rbsn, Rbx1, Rc3h1, Rc3h2, Rcan1, Rcan2, Rcan3, Rcbtb1, Rcbtb2, Rcc1, Rcc1l,
Rcc2, Rccd1, Rce1, Rchy1, Rcl1, Rcn1, Rcor1, Rcor2, Rcor3, Rcsd1, Rdh1, Rdh10, Rdh11, Rdh13, Rdh14, Rdh16, Rdh16f1, Rdh16f2, Rdh19, Rdh5, Rdh7, Rdh9, Rdm1, Rdx, Rec114,
Rec8, Recql, Recql4, Recql5, Reep1, Reep3, Reep4, Reep5, Reep6, Reg3d, Rela, Relb, Relch, Rell1, Rell2, Reln, Relt, Rem2, Repin1, Reps1, Reps2, Rer1, Rere, Rerg, Rergl,
Resf1, Rest, Retnla, Retreg1, Retreg2, Retreg3, Retsat, Rev1, Rev3l, Rex1bd, Rex2, Rexo1, Rexo2, Rexo4, Rexo5, Rfc1, Rfc2, Rfc3, Rfc4, Rfc5, Rfesd, Rffl, Rfk, Rflnb, Rfng,
Rfpl4b, Rft1, Rftn1, Rftn2, Rfwd3, Rfx1, Rfx2, Rfx3, Rfx5, Rfx7, Rfxank, Rfxap, Rgcc, Rgl1, Rgl2, Rgl3, Rgma, Rgmb, Rgn, Rgp1, Rgs1, Rgs10, Rgs12, Rgs14, Rgs16,
Rgs17, Rgs18, Rgs19, Rgs2, Rgs22, Rgs3, Rgs4, Rgs7, Rgs7bp, Rgs8, Rgs9, Rgs9bp, Rgsl1, Rhbdd1, Rhbdd2, Rhbdd3, Rhbdf1, Rhbdf2, Rhbdl1, Rhbdl2, Rhbdl3, Rhbg, Rheb, Rhebl1, Rhno1,
Rhoa, Rhob, Rhobtb1, Rhobtb2, Rhobtb3, Rhoc, Rhod, Rhog, Rhoh, Rhoj, Rhoq, Rhot1, Rhot2, Rhou, Rhox11, Rhpn1, Rhpn2, Ribc1, Ric1, Ric8a, Ric8b, Rictor, Rida, Rif1, Rigi,
Rilp, Rilpl2, Rimbp2, Rimklb, Rims1, Rin1, Rin2, Rin3, Ring1, Rinl, Rint1, Riok1, Riok2, Riok3, Riox1, Riox2, Ripk1, Ripk2, Ripk4, Ripor1, Ripor2, Ripor3, Ripply1, Ripply3, Rit1,
Rita1, Rlf, Rlim, Rln1, Rmc1, Rmdn1, Rmdn2, Rmdn3, Rmi1, Rmi2, Rmnd1, Rmnd5a, Rmnd5b, Rmp64, Rnase10, Rnase12, Rnase13, Rnase2a, Rnase4, Rnaseh1, Rnaseh2a, Rnaseh2b, Rnaseh2c, Rnasek, Rnasel,
Rnd1, Rnd2, Rnf10, Rnf103, Rnf11, Rnf111, Rnf112, Rnf113a1, Rnf114, Rnf115, Rnf121, Rnf122, Rnf123, Rnf125, Rnf126, Rnf128, Rnf13, Rnf130, Rnf135, Rnf138, Rnf139, Rnf14, Rnf141, Rnf144a, Rnf144b,
Rnf145, Rnf146, Rnf149, Rnf152, Rnf157, Rnf166, Rnf167, Rnf168, Rnf169, Rnf170, Rnf181, Rnf182, Rnf183, Rnf185, Rnf186, Rnf187, Rnf19a, Rnf19b, Rnf2, Rnf20, Rnf213, Rnf214, Rnf215, Rnf216, Rnf217,
Rnf220, Rnf227, Rnf24, Rnf25, Rnf26, Rnf31, Rnf32, Rnf34, Rnf38, Rnf39, Rnf4, Rnf40, Rnf41, Rnf43, Rnf44, Rnf5, Rnf6, Rnf7, Rnf7l, Rnf8, Rnft1, Rnft2, Rngtt, Rnh1, Rnmt,
Rnpc3, Rnpep, Rnpepl1, Rnps1, Ro60, Robo3, Robo4, Rock1, Rock2, Rogdi, Rom1, Romo1, Ropn1l, Ror1, Ror2, Rora, Rorc, Rp9, Rpa1, Rpa3, Rpain, Rpap1, Rpap2, Rpap3, Rpe,
Rpf1, Rpf2, Rpgrip1, Rpgrip1l, Rph3a, Rpia, Rpl10, Rpl10a, Rpl11, Rpl12, Rpl13, Rpl13a, Rpl15, Rpl17, Rpl18, Rpl18a, Rpl19, Rpl21, Rpl22, Rpl22l1, Rpl23, Rpl23a, Rpl24, Rpl26, Rpl27,
Rpl27a, Rpl28, Rpl29, Rpl3, Rpl30, Rpl31, Rpl32, Rpl34, Rpl35, Rpl35a, Rpl36, Rpl36a, Rpl37, Rpl37a, Rpl38, Rpl39, Rpl3l, Rpl4, Rpl41, Rpl5, Rpl6, Rpl7, Rpl7a, Rpl7l1, Rpl8,
Rpl9, Rplp0, Rplp2, Rpn1, Rpn2, Rpp14, Rpp21, Rpp25l, Rpp38, Rpp40, Rprd1a, Rprd1b, Rprd2, Rprml, Rps10, Rps11, Rps12, Rps13, Rps14, Rps15, Rps15a, Rps16, Rps17, Rps18, Rps19,
Rps19bp1, Rps2, Rps20, Rps21, Rps23, Rps23rg1, Rps24, Rps25, Rps26, Rps27, Rps27a, Rps27l, Rps28, Rps29, Rps3, Rps3a1, Rps4x, Rps5, Rps6, Rps6ka1, Rps6ka2, Rps6ka3, Rps6ka4, Rps6ka5, Rps6kb1,
Rps6kb2, Rps6kc1, Rps6kl1, Rps7, Rps8, Rps9, Rpsa, Rptor, Rpusd1, Rpusd2, Rpusd3, Rpusd4, Rrad, Rraga, Rragc, Rragd, Rras, Rras2, Rrbp1, Rreb1, Rrm1, Rrm2, Rrm2b, Rrn3, Rrp1,
Rrp12, Rrp15, Rrp1b, Rrp36, Rrp7a, Rrp8, Rrp9, Rrs1, Rsad1, Rsad2, Rsbn1, Rsbn1l, Rsf1, Rsl1, Rsl1d1, Rsl24d1, Rsph1, Rsph14, Rsph3a, Rsph3b, Rsph4a, Rsph9, Rspo3, Rspo4, Rspry1,
Rsrc1, Rsrc2, Rsrp1, Rsu1, Rtbdn, Rtca, Rtcb, Rtel1, Rtf1, Rtf2, Rtkn, Rtkn2, Rtl6, Rtl8b, Rtl8c, Rtl9, Rtn1, Rtn2, Rtn3, Rtn4, Rtn4ip1, Rtn4r, Rtn4rl1, Rtn4rl2, Rtp3,
Rtp4, Rtraf, Rttn, Rubcn, Rubcnl, Rufy1, Rufy2, Rufy3, Rufy4, Rundc1, Rundc3a, Runx1t1, Runx2, Runx3, Rusc1, Rusc2, Rusf1, Ruvbl1, Ruvbl2, Rwdd1, Rwdd2a, Rwdd2b, Rwdd3, Rwdd4a, Rxra,
Rxrb, Rxrg, Rxylt1, Rybp, Ryk, Ryr2, Ryr3, S100a1, S100a10, S100a13, S100a16, S100a2, S100a3, S100a4, S100a6, S100a7a, S100a8, S100g, S100pbp, S1pr1, S1pr2, S1pr5, Saa1, Saa2, Saa3,
Saa4, Saal1, Sac3d1, Sack1a, Sack1b, Sack1d, Sack1e, Sack1f, Sack1g, Sack1h, Sacm1l, Sacs, Sae1, Safb, Safb2, Sag, Sall2, Sall3, Sall4, Samd1, Samd10, Samd14, Samd15, Samd4, Samd5,
Samd8, Samd9l, Samhd1, Samm50, Samsn1, Samtor, Sanbr, Sap30, Sap30bp, Sap30l, Sapcd2, Sar1a, Sar1b, Saraf, Sardh, Sarnp, Sars1, Sars2, Sart1, Sart3, Sash1, Sash3, Sass6, Sat1, Sat2,
Satb2, Sav1, Saxo2, Saysd1, Sbds, Sbf1, Sbf2, Sbk1, Sbno1, Sbno2, Sbspon, Sc5d, Scaf1, Scaf11, Scaf4, Scaf8, Scai, Scamp1, Scamp2, Scamp3, Scamp4, Scamp5, Scand1, Scap, Scara3,
Scarb1, Scarb2, Scarf1, Scarf2, Sccpdh, Scd1, Scd2, Scd4, Scfd1, Scfd2, Scg5, Scgb1a1, Scgb2b3, Schip1, Sclt1, Scly, Scmh1, Scml4, Scn1b, Scn2a, Scn2b, Scn4a, Scn8a, Scnm1, Sco1,
Sco2, Scoc, Scp2, Scpep1, Scrg1, Scrib, Scrn1, Scrn2, Scrn3, Scrt1, Scrt2, Scube2, Scube3, Scx, Scyl1, Scyl2, Scyl3, Sdad1, Sdc1, Sdc2, Sdc3, Sdc4, Sdcbp, Sdcbp2, Sdccag8,
Sde2, Sdf2, Sdf2l1, Sdf4, Sdha, Sdhaf2, Sdhaf3, Sdhaf4, Sdhb, Sdhc, Sdhd, Sdk1, Sdk2, Sdr39u1, Sdr42e1, Sdr9c7, Sds, Sdsl, Sec11a, Sec11c, Sec13, Sec14l1, Sec14l2, Sec14l4, Sec14l5,
Sec16a, Sec16b, Sec22a, Sec22b, Sec22c, Sec23a, Sec23b, Sec23ip, Sec24a, Sec24b, Sec24c, Sec24d, Sec31a, Sec31b, Sec61a1, Sec61a2, Sec61b, Sec61bl, Sec61g, Sec62, Sec63, Secisbp2, Secisbp2l, Sectm1b, Seh1l,
Sel1l, Sel1l3, Selenbp1, Selenbp2, Selenof, Selenoh, Selenoi, Selenok, Selenom, Selenoo, Selenop, Selenos, Selenot, Selenow, Selplg, Sem1, Sema3a, Sema3b, Sema3c, Sema3d, Sema3f, Sema4a, Sema4b, Sema4c, Sema4d,
Sema4g, Sema5a, Sema5b, Sema6a, Sema6b, Sema6c, Sema6d, Sema7a, Senp1, Senp2, Senp3, Senp5, Senp6, Senp7, Senp8, Sephs1, Sephs2, Sepsecs, Septin10, Septin11, Septin12, Septin2, Septin3, Septin4, Septin5,
Septin7, Septin8, Septin9, Serac1, Serbp1, Serf1, Serf2, Sergef, Serhl, Serinc1, Serinc2, Serinc3, Serinc4, Serinc5, Serp1, Serp2, Serpina10, Serpina11, Serpina1a, Serpina1b, Serpina1c, Serpina1d, Serpina1e, Serpina3b, Serpina3c
